# diphenhydramine

Organism: Homo sapiens
Source: DSigDB
Evidence: PubChem bioassay activity

Targets (4):
- DRD3 (dopamine receptor D3)
- CHRM5 (cholinergic receptor muscarinic 5)
- CYP1A2 (cytochrome P450 family 1 subfamily A member 2)
- CYP2D6 (cytochrome P450 family 2 subfamily D member 6 (gene/pseudogene)): Potency 3.9811 uM; Potency 12.5893 uM
